Gene list: HLF LIVER TenPx04
Species: Homo sapiens
Database: Enrichr library CCLE Proteomics 2020
Set type: proteins with high abundance in a cell line or tissue by mass spectrometry
Resource: https://portals.broadinstitute.org/ccle

Genes (370):
ABHD12, ACSL4, ADAMTS3, AFAP1, AHNAK2, ALDOB, ALS2, ANTXR1, AP4S1, APH1B, APOBEC3C, APOBEC3G, APOL2, ARG2, ARHGAP31, ARHGEF40, ARL4C, ARLN, ASPNAT, B3GNT1, BASP1, BCKDK, BCORL1, BEND7, BNIP1,
BNIP3, BNIP3L, BTN3A3, C9orf72, CAMLG, CAPRIN2, CAVIN1, CAVIN3, CCDC106, CCDC138, CCDC50, CCDC60, CCN1, CCNYL1, CD109, CD151, CD44, CD82, CDCA8, CDIPT, CENPB, CEP135, CEP55, CERS5, CHMP6,
CHST14, CHURC1-FNTB, CLCN4, CNEP1R1, CNNM1, COL4A1, COXFA4L3, CPA4, CPM, CREG1, CSNK2A2, CT45A1, CTDNEP1, CWC22, CYP1B1, DAPK2, DDR2, DDX4, DDX41, DDX50, DEK, DENND5A, DERL2, DES, DLC1,
DMRTA2, DNAJB9, DNAJC10, DNER, DONSON, DPYSL3, ECI2, EDIL3, EFHB, EHD2, ELOVL1, ELOVL2, ELOVL7, EMB, EMC3, EME1, EMP3, ENG, ENPEP, EPB41L2, EPG5, EPHB2, ERAP1, ERCC1, ERLIN1,
ETS2, EXOC3L4, EXT2, F2R, FABP4, FADS1, FADS3, FGF2, FHL1, FITM2, FMNL2, FRMD6, GALNT1, GALNT2, GGCX, GJA1, GLIPR1, GLIPR2, GNA12, GOLGA7B, GUCD1, GXYLT1, H1-1, H1-4, H2AC21,
H2AC4, HKDC1, HMGA2, HMGN4, HMOX2, HSBP1, ICMT, IFNAR1, IFT46, IGFBP7, IKBIP, ITGA3, ITGA5, ITGB1, ITGB3, ITPRIP, JAK1, JMJD6, KAT14, KDELR3, KIF20A, KIF4A, KIF4B, KIT, KLHDC7B,
KNDC1, KPNA5, KRABD3, KSR1, LAMP2, LARGE1, LBR, LIPA, LLGL1, LNPEP, LRP1B, LRRC20, LYRM2, LYRM4, MACF1, MAGEA10, MAGEA4, MAGEC1, MAN2C1, MAP1A, MAP7D1, MAPK7, MAT1A, MEAK7, MED18,
MGARP, MICAL2, MICOS13, MME, MMP1, MMP13, MPP1, MRPS34, MSMO1, MSN, MYADM, MYH9, MYOM2, NAT14, NAV1, NAV3, NDUFB7, NEFH, NEXN, NIBAN1, NNMT, NOTCH2, NOTCH2NLA, NPC1, NPC1L1,
NRAS, NRP1, NUF2, NUS1, OLFM1, OLFM2, OLFML3, OPHN1, PCED1B, PCGF5, PDILT, PDLIM7, PFKP, PGBD3, PGRMC2, PHF1, PHF13, PI4K2A, PI4K2B, PICALM, PIP4P2, PIWIL1, PKD2, PLA2G15, PLA2G7,
PLAU, PLK4, PLOD2, PLP2, POC5, POFUT1, POFUT4, POMT2, POU4F1, PPARG, PRAF2, PRCP, PRDM2, PRPF40B, PRPH, PRR11, PRSS23, PTGES3, PTPRE, PTTG1IP, QPCTL, RAB10, RAB34, RAMAC, RAP1B,
RCAN3, RDH11, RELL1, RETREG2, RFC1, RFTN1, RGPD2, RHBDF2, RHOG, RNF11, RNF5, RPGRIP1L, RPL8, RPS14, RPS29, RRAS, RRP8, RTN2, RTN3, RTN4, SAMD11, SCG3, SCN3A, SEC61A2, SEC63,
SERPINA5, SERPINE1, SFXN3, SGO2, SGSM1, SGSM2, SH3BP4, SHANK1, SHCBP1, SIGLEC6, SLC12A4, SLC20A1, SLC35F2, SLC35G2, SLC3A1, SLC4A4, SLC5A3, SLC9A6, SLF2, SLFN11, SLX4IP, SMARCAL1, SMDT1, SMIM12, SNAPC1,
SNX19, SOAT1, SP110, SPANXB1, SPATA13, SPCS2, SPIRE1, SRPRA, SSX1, STAC, STARD3NL, STC2, STK31, STRADB, STX2, SUV39H1, SUV39H2, SVEP1, SWI5, TAGLN, TENM3, TET1, TM7SF3, TMEM161B, TMEM185B,
TMEM237, TMEM39B, TMUB2, TMX1, TMX3, TOMM5, TOP2A, TOR3A, TPX2, TRAM2, TRMT2B, TRPC1, TRPV2, TTC28, TTLL4, TTYH3, TUBB6, TULP3, TYK2, UBASH3B, UBE2J1, UCHL1, UGCG, ULK1, USP51,
VAMP2, VCAM1, VEZT, VIM, VKORC1, WDFY4, WDR20, WFS1, WNT11, WNT5A, YBEY, YIF1B, ZCCHC4, ZDHHC18, ZDHHC4, ZNF564, ZNF689, ZNF724, ZNF93, ZXDB
